Organism: Homo sapiens
Source: miEAA, miRBase Seed family mature

microRNAs (1):
hsa-miR-6124

microRNA set: GGAAAAG
